Organism: Rattus norvegicus
Source: Gene Ontology annotations
Aspect: biological process
Evidence codes: ISO sequence orthology; ISS sequence or structural similarity

Genes annotated directly (3):
- Kit (KIT proto-oncogene receptor tyrosine kinase): involved in, ISO
- Nr4a3 (nuclear receptor subfamily 4, group A, member 3): involved in, ISS; ISO
- Fcer1g (Fc epsilon receptor Ig): acts upstream of or within, ISO

GO term: positive regulation of mast cell cytokine production
Any process that activates or increases the frequency, rate, or extent of mast cell cytokine production.
Identifier: GO:0032765
Synonyms: up regulation of mast cell cytokine production; up-regulation of mast cell cytokine production; upregulation of mast cell cytokine production
Parent terms: is a regulation of mast cell cytokine production; is a positive regulation of myeloid leukocyte cytokine production involved in immune response
Regulates: positively regulates mast cell cytokine production
